Gene set: Glomerulonephritis, Membranoproliferative
Species: Homo sapiens
Database: Harmonizome dataset DisGeNET Gene-Disease Associations
Link: https://www.disgenet.org/browser/0/1/0/C0017662
Set type: disease
Association: gene-disease associations curated from genetic association studies
Measurement: genetic association by data aggregation from genome-wide association and other genetic association studies

Genes (55):
- ADAMTS13 (ADAM metallopeptidase with thrombospondin type 1 motif 13)
- AFP (alpha fetoprotein)
- AKT1 (AKT serine/threonine kinase 1)
- ALB (albumin)
- ANGPT2 (angiopoietin 2)
- C1QA (complement C1q A chain)
- C3 (complement C3)
- CCL2 (C-C motif chemokine ligand 2)
- CCN2 (cellular communication network factor 2)
- CCR6 (C-C motif chemokine receptor 6)
- CDK2 (cyclin dependent kinase 2)
- CDKN1B (cyclin dependent kinase inhibitor 1B)
- CFB (complement factor B)
- CFH (complement factor H)
- CFHR1 (complement factor H related 1)
- CFHR3 (complement factor H related 3)
- CFHR5 (complement factor H related 5)
- CGA (glycoprotein hormones, alpha polypeptide)
- CSF3 (colony stimulating factor 3)
- CXCR1 (C-X-C motif chemokine receptor 1)
- DNASE2 (deoxyribonuclease 2, lysosomal)
- EDN1 (endothelin 1)
- EP300 (EP300 lysine acetyltransferase)
- F5 (coagulation factor V)
- FN1 (fibronectin 1)
- HLA-DQB1 (major histocompatibility complex, class II, DQ beta 1)
- HLA-DRB1 (major histocompatibility complex, class II, DR beta 1)
- HRAS (HRas proto-oncogene, GTPase)
- IL1B (interleukin 1 beta)
- IL6 (interleukin 6)
- LMNB2 (lamin B2)
- MMP9 (matrix metallopeptidase 9)
- MPO (myeloperoxidase)
- MYOC (myocilin)
- PFN1 (profilin 1)
- PGM3 (phosphoglucomutase 3)
- PIK3CA (phosphatidylinositol-4,5-bisphosphate 3-kinase catalytic subunit alpha)
- PIK3CB (phosphatidylinositol-4,5-bisphosphate 3-kinase catalytic subunit beta)
- PIK3CD (phosphatidylinositol-4,5-bisphosphate 3-kinase catalytic subunit delta)
- PIK3CG (phosphatidylinositol-4,5-bisphosphate 3-kinase catalytic subunit gamma)
- PON1 (paraoxonase 1)
- PRF1 (perforin 1)
- PTEN (phosphatase and tensin homolog)
- RBM45 (RNA binding motif protein 45)
- RIT2 (Ras like without CAAX 2)
- SOX18 (SRY-box transcription factor 18)
- SPARC (secreted protein acidic and cysteine rich)
- TAGLN (transgelin)
- TGFBR2 (transforming growth factor beta receptor 2)
- THY1 (Thy-1 cell surface antigen)
- TLR9 (toll like receptor 9)
- TSLP (thymic stromal lymphopoietin)
- VEGFA (vascular endothelial growth factor A)
- VTN (vitronectin)
- VWF (von Willebrand factor)
